Hylobates pileatus: curated Gene Ontology annotations
Source: UniProt-GOA
Evidence codes: ISS sequence or structural similarity

negative regulation of syncytium formation by plasma membrane fusion (biological process, GO:0034242)
- ERVW-1 (Syncytin-1): involved in, ISS
